Gene list: KEGG_MEDICUS_REFERENCE_GBETA_GAMMA_KCNJ_SIGNALING
Species: Homo sapiens
Database: MSigDB 2026.2.Hs, KEGG MEDICUS pathways
Description: Pathway Definition from KEGG: (GNAI,GNAO) // (GNB+GNG) -> KCNJ. Gbeta/gamma-KCNJ signaling. Pathway ID: N01889. Pathway type: Reference. Pathway class: nt06544 Neuroactive ligand signaling.
Exact source: N01889

Members (25):
- GNG11 (G protein subunit gamma 11)
- GNAI2 (G protein subunit alpha i2)
- GNB2 (G protein subunit beta 2)
- GNB3 (G protein subunit beta 3)
- GNGT2 (G protein subunit gamma transducin 2)
- GNG10 (G protein subunit gamma 10)
- GNAI1 (G protein subunit alpha i1)
- GNG7 (G protein subunit gamma 7)
- GNG4 (G protein subunit gamma 4)
- GNG5 (G protein subunit gamma 5)
- GNG2 (G protein subunit gamma 2)
- GNG13 (G protein subunit gamma 13)
- GNB5 (G protein subunit beta 5)
- GNAO1 (G protein subunit alpha o1)
- KCNJ3 (potassium inwardly rectifying channel subfamily J member 3)
- GNG3 (G protein subunit gamma 3)
- GNB1 (G protein subunit beta 1)
- KCNJ6 (potassium inwardly rectifying channel subfamily J member 6)
- KCNJ5 (potassium inwardly rectifying channel subfamily J member 5)
- KCNJ9 (potassium inwardly rectifying channel subfamily J member 9)
- GNB4 (G protein subunit beta 4)
- GNGT1 (G protein subunit gamma transducin 1)
- GNG8 (G protein subunit gamma 8)
- GNG12 (G protein subunit gamma 12)
- GNAI3 (G protein subunit alpha i3)
